chemical compound accumulation: increased (glycerophosphocholine)
Saccharomyces cerevisiae S288C, Saccharomyces Genome Database phenotype annotations

Parent terms: is a chemical compound accumulation: increased

Genes whose perturbation gives this phenotype (1):
- CDC28 (cyclin-dependent serine/threonine-protein kinase CDC28): conditional, classical genetics PMID:8670805
